# freckling

Organism: Homo sapiens
Source: Harmonizome dataset HPO Gene-Disease Associations
Set type: phenotype
Association: gene-phenotype associations by mapping disease genes to disease phenotypes
Measurement: association by data aggregation

The presence of an increased number of freckles, small circular spots on the skin that are darker than the surrounding skin because of deposits of melanin. (Human Phenotype Ontology, HP_0001480)

Genes (31):
- PMS2 (PMS1 homolog 2, mismatch repair system component)
- PRKAR1A (protein kinase cAMP-dependent type I regulatory subunit alpha)
- TYR (tyrosinase)
- GPR143 (G protein-coupled receptor 143)
- CDKN2D (cyclin dependent kinase inhibitor 2D)
- MSH2 (mutS homolog 2)
- MLH1 (mutL homolog 1)
- TYRP1 (tyrosinase related protein 1)
- HPS1 (HPS1 biogenesis of lysosomal organelles complex 3 subunit 1)
- CDKN2B (cyclin dependent kinase inhibitor 2B)
- POLH (DNA polymerase eta)
- POT1 (protection of telomeres 1)
- CDH3 (cadherin 3)
- ERCC3 (ERCC excision repair 3, TFIIH core complex helicase subunit)
- ERCC6 (ERCC excision repair 6, chromatin remodeling factor)
- PTPN11 (protein tyrosine phosphatase non-receptor type 11)
- MSH6 (mutS homolog 6)
- TERT (telomerase reverse transcriptase)
- BRAF (B-Raf proto-oncogene, serine/threonine kinase)
- UVSSA (UV stimulated scaffold protein A)
- NF1 (neurofibromin 1)
- CDK4 (cyclin dependent kinase 4)
- OCA2 (OCA2 melanosomal transmembrane protein)
- TP63 (tumor protein p63)
- NBN (nibrin)
- ERCC8 (ERCC excision repair 8, CSA ubiquitin ligase complex subunit)
- RAF1 (Raf-1 proto-oncogene, serine/threonine kinase)
- CDKN2A (cyclin dependent kinase inhibitor 2A)
- ABCB6 (ATP binding cassette subfamily B member 6 (LAN blood group))
- MC1R (melanocortin 1 receptor)
- SPRED1 (sprouty related EVH1 domain containing 1)

Link: http://compbio.charite.de/hpoweb/showterm?id=HP:0001480
